Organism: Mus musculus
Source: CellMarker 2.0
Tissue: Lung
Condition: normal

Marker genes (2):
- Ager (advanced glycosylation end product-specific receptor): reported as RAGE; experiment (PMID 34586063)
- Sftpc (surfactant associated protein C): experiment (PMID 34586063)

Cell type: Alveolar cell, Lung
Cell Ontology: CL:0002325
Papers: Differentiation of mouse fetal lung alveolar progenitors in serum-free organotypic cultures. eLife 2021 (PMID 34586063)
